Organism: Mus musculus
Source: Gene Ontology annotations
Aspect: biological process
Evidence codes: IMP mutant phenotype

Genes annotated directly (2):
- Cln8 (CLN8 transmembrane ER and ERGIC protein): acts upstream of or within, IMP (occurs in spinal cord) PMID:8095977; IMP (occurs in spinal cord) PMID:9600674
- Kcnj10 (potassium inwardly-rectifying channel, subfamily J, member 10): acts upstream of or within, IMP (occurs in astrocyte; occurs in hippocampus) PMID:17942730

GO term: glutamate reuptake
The uptake of L-glutamate by neurons or glial cells. This process leads to inactivation and recycling of neurotransmitters.
Identifier: GO:0051935
Synonyms: L-glutamate reuptake; L-glutamate uptake involved in synaptic transmission
Parent terms: is a amino acid neurotransmitter reuptake; is a L-glutamate import across plasma membrane
